microRNA set: astrocyte differentiation (GO:0048708)
Species: Homo sapiens
Database: miEAA, GO Annotations indirect mature

microRNAs (100):
hsa-let-7a-5p hsa-let-7c-5p hsa-let-7e-5p hsa-miR-106a-5p hsa-miR-106b-5p hsa-miR-1178-3p hsa-miR-1181 hsa-miR-1203 hsa-miR-1234-3p hsa-miR-124-3p hsa-miR-124-5p hsa-miR-1247-5p hsa-miR-125a-5p hsa-miR-125b-5p hsa-miR-1288-5p hsa-miR-130b-3p hsa-miR-138-2-3p hsa-miR-148a-3p hsa-miR-155-5p hsa-miR-16-5p hsa-miR-17-5p hsa-miR-181a-5p hsa-miR-200a-3p hsa-miR-20a-5p hsa-miR-20b-5p
hsa-miR-21-3p hsa-miR-21-5p hsa-miR-218-5p hsa-miR-223-3p hsa-miR-2276-5p hsa-miR-23a-3p hsa-miR-29b-1-5p hsa-miR-29b-3p hsa-miR-3199 hsa-miR-320a-3p hsa-miR-320b hsa-miR-320c hsa-miR-320d hsa-miR-323a-3p hsa-miR-337-3p hsa-miR-340-5p hsa-miR-361-3p hsa-miR-365a-5p hsa-miR-365b-5p hsa-miR-371b-3p hsa-miR-375-3p hsa-miR-410-5p hsa-miR-4270 hsa-miR-4326 hsa-miR-4429
hsa-miR-4438 hsa-miR-4441 hsa-miR-4469 hsa-miR-4516 hsa-miR-4684-5p hsa-miR-4685-5p hsa-miR-4720-3p hsa-miR-4726-3p hsa-miR-4768-5p hsa-miR-4778-3p hsa-miR-4804-3p hsa-miR-500b-3p hsa-miR-519a-3p hsa-miR-519d-3p hsa-miR-520c-3p hsa-miR-544a hsa-miR-548n hsa-miR-5581-3p hsa-miR-5681a hsa-miR-618 hsa-miR-642a-5p hsa-miR-6749-3p hsa-miR-6754-5p hsa-miR-6760-5p hsa-miR-6762-3p
hsa-miR-6780a-3p hsa-miR-6789-3p hsa-miR-6807-5p hsa-miR-6809-3p hsa-miR-6833-3p hsa-miR-6837-5p hsa-miR-6845-3p hsa-miR-6871-3p hsa-miR-6872-3p hsa-miR-6875-3p hsa-miR-6878-5p hsa-miR-6881-3p hsa-miR-6892-3p hsa-miR-7110-3p hsa-miR-7111-3p hsa-miR-7113-5p hsa-miR-7151-3p hsa-miR-7158-5p hsa-miR-760 hsa-miR-8052 hsa-miR-874-3p hsa-miR-877-3p hsa-miR-922 hsa-miR-92a-3p hsa-miR-93-5p
